Equine herpesvirus 1 (strain V592): curated Gene Ontology annotations
Source: UniProt-GOA
Evidence codes: ISS sequence or structural similarity

DNA-templated viral transcription (biological process, GO:0039695)
- IE (Major viral transcription factor ICP4 homolog): involved in, ISS

symbiont-mediated disruption of host cell PML body (biological process, GO:0075342)
- ICP0 (E3 ubiquitin-protein ligase ICP0): involved in, ISS in interaction with taxon 9606

host cell cytoplasm (cellular component, GO:0030430)
- 13 (Tegument protein UL47 homolog): located in, ISS

host cell nucleus (cellular component, GO:0042025)
- 13: located in, ISS

host cell plasma membrane (cellular component, GO:0020002)
- 14 (Tegument protein UL46 homolog): located in, ISS

viral tegument (cellular component, GO:0019033)
- 13: located in, ISS
- 14: located in, ISS
